ion transport (GO:0006811)
Danio rerio, FishEnrichr library GO Biological Process 2018

Set type: genes annotated to a Gene Ontology biological process

Genes (51):
chrna2a, chrna2b, chrna4b, chrnb1, chrnb1l, chrnb2, chrnb4, chrnb5a, chrnb5b, gabra2a, gabra6a, gabra6b, gabrb1, gabrb2a, gabrb3, gabrb4, gabrd, gabrg1, gabrg2, gabrr1, gabrr2a, gabrr2b, glra1, glra2, glra3,
glra4a, glra4b, glrba, glrbb, LOC100330554, LOC562831, LOC798522, nnr, p2rx1, p2rx2, p2rx3a, p2rx3b, p2rx4a, p2rx4b, p2rx5, p2rx7, p2rx8, panx1a, panx1b, si:ch73-380n15, slc17a5, slc17a8, slc17a9a, slc17a9b, slc4a1a,
tsen54
